Organism: Homo sapiens
Source: GTRD 20.06 (part 14 of 16)
Method: at least one ChIP-seq meta-cluster of the factor in the promoter, -1000 to +100 bp from the transcription start site

Bound genes, continued:
YWHAQP5, DCTN5, BMS1P1, DEFB108B, ACOD1, LGALS8-AS1, ENSG00000267750, RNU2-59P, CLEC1A, AL357793.1, RN7SL57P, ZNF764, FITM1, TRBV7-2, LOC100505942, ENSG00000253261, CPSF2, ZNF490, FOXP4, CCND2, RNU6-1057P, AC103808.5, AC106037.3, RNA5SP25, ENSG00000237786,
ENSG00000225402, AC091769.2, LOC124900332, MIR2115, SERPINB7, EEF1GP7, NCK1-DT, AC084018.2, LRRC37A7P, TTC7B-AS1, AC009652.1, GLI1, PHLPP2, RN7SKP1, RNY4P20, TOE1, ENSG00000236583, AC012456.2, AC010531.5, LOC105369911, SHCBP1L, MIR1302-3, DDX5, AL360181.2, MT1M,
AL807761.3, LINC02400, WDR33, ZNF334, AP001020.2, KIRREL2, RPS2P34, ENSG00000229365, RAB8A, FARP1-AS1, AL353803.5, RN7SL653P, ATP8B4, STXBP6, RNA5SP363, ENSG00000226040, RNU6-610P, ENSG00000226034, ENSG00000254111, GPR87, TENM4, STAG2, AC139792.1, RNU6-612P, AL139246.1,
FTH1P6, ENSG00000260549, BUD13, VEGFC, ENSG00000260899, COPS8-DT, AC022915.3, AC092142.2, MIR6718, MX2, ENSG00000259413, NUP37, SCAMP2, ENSG00000255327, SCARF1, ENSG00000272146, AC018926.3, SAMD13, TNFRSF6B, MTDHP2, SH3BGRL2, NDUFB10P2, ENO4, F2RL1, LOC124909383,
ENSG00000234091, ENSG00000224727, AL353708.3, MIR3936, ENSG00000215512, AIF1L, ENSG00000232908, RN7SL68P, ZBTB20, ENSG00000251276, RNU6-850P, ZNF107, AC005277.1, AC005736.2, MRRFP1, ZNF574, NEMP2, ENSG00000267595, EBI3, GOT2, LRIG3-DT, FAM238A, LINC00513, TPI1P2, SCARNA4,
RNU6-228P, CBR3, AC106795.3, AL354977.1, ENSG00000277867, ZNF341-AS1, DUX4L17, PLCE1-AS1, ZIK1, ENSG00000213433, MRC1, ENSG00000243349, TMEM218, MIR6078, HCN4, POC1A, CP, AL138689.1, HSD17B12, YPEL1, TMEM242, IFNGR1, LINC02658, AC112503.2, RAPGEF1,
AC005746.1, MIR200CHG, AL359715.3, LINC02068, SNRNP35, EDNRA, OR6J1, COG2, PLCXD1, ENSG00000223951, CCDC167, ENSG00000227486, LINC01257, ENSG00000279819, ST6GALNAC2, KIF1C, TSPAN31, RNU6-831P, LOC100420531, ENSG00000278694, HNRNPH1, LINC01679, AC013451.2, PPP2R2D, LINC01227,
ENSG00000231123, ENSG00000279956, RBMS2, DHDDS, CNTF, TCF7, AL157371.1, AC015936.2, AC130371.1, FCER1G, AL139807.1, C10orf95-AS1, GNA15-DT, ZBTB21, MAGOHB, ENSG00000253481, ENSG00000255075, ENSG00000213946, CCL15, ASL, ENSG00000256292, HLA-K, ZNF92P1Y, MVD, U47924.2,
ENSG00000215351, ZNG1B, ARID4B, GPR27, ARL14EPP1, MKRN2OS, FAM153A, ENSG00000248552, FIS1, ENSG00000216740, KRTAP24-1, LOC124900528, ENSG00000251118, AOX2P, MIDEAS-AS1, UBE2R2, AL020994.3, PCDHGA6, ENSG00000266373, ZNF395, ENSG00000270484, ENSG00000226965, OR6M2P, RNU6-621P, LOC124904890,
ENSG00000229360, ENSG00000280023, QRSL1P1, ZAR1, PDHA2, SUMO4, FGD5-AS1, ENSG00000273265, AC079584.1, RNA5SP349, LINC01538, NLRP1, BCL11B, SELENOH, CTNND2, RPL3P13, OR2F1, ENSG00000275929, SNRPBP1, ENSG00000243828, GPC4, RBM5-AS1, SNHG1, NAA80, RN7SL93P,
CTB-1I21.1, MCTS1, ANKRD16, ENSG00000237276, EHD1, SLC38A2-AS1, IQGAP2-AS1, P2RY2, RPS27, AC096540.1, ENSG00000233359, POLR1H, ENSG00000231095, ENSG00000230339, OST4, RPS10P30, PLA2G10P1, MFAP5, PPFIA2-AS2, NCBP2, ENSG00000256633, DOC2B, ECI1-AS1, KCTD8, ELOA,
ENSG00000274541, ENSG00000232791, MARK2P11, AL355990.2, ESYT3, ENSG00000250825, ENSG00000271365, CAV2-DT, LOC100420845, MRPL49, ENSG00000253224, LOC124903420, ENSG00000257060, ENSG00000230201, PRSS21, DPEP2, ENSG00000213839, AIRIM, RN7SL856P, TMEM132E, RPL17P7, CD53, AL445493.2, ACVRL1, ENSG00000251187,
FAM138B, ENSG00000258989, CADM1, FGFR2, CNTN1, ENSG00000226499, SNORA79, MIR6124, OR5B2, AC099508.1, AL035404.2, KRTAP5-5, MIR130AHG, BBIP1, RN7SL352P, ENSG00000275772, MIR6752, LOC101928446, CEP57L1, BHLHE40-AS1, AL161757.5, ENSG00000255045, RPL29P34, MIR1245B, SNORD28,
TGM7, PEDS1-UBE2V1, KNTC1, MGAT4EP, MIRLET7G, EPS15L1, CHL1-AS1, RNU6-722P, ENSG00000283582, H1-5, LIN28B-AS1, AL031963.1, GLRB, LINC02325, ATXN7L3-AS1, ENSG00000257847, ATG14, ENSG00000272274, LY75-CD302, USP8P1, RPL7P30, POLR1G, SNORA41B, LINC01273, CLIC3,
RPL34P6, GORASP2, ENSG00000241026, IL21R, ANKRD7, MIR6720, SLC24A1, SYNGR2, ENSG00000272734, LOC100419058, HACE1, CYFIP2, ENSG00000282278, SNX16, ENSG00000234062, SETBP1-DT, ZNF92, FAM50A, AC093677.2, ZNF830, YLPM1, ENPP6, B3GALT5, WDR70P1, LINC02024,
EXOC6, LOC105372146, ENSG00000240790, ENSG00000250938, AC097532.1, SPATA12, RNA5SP405, AC091564.5, ENSG00000279067, ENSG00000250257, MIR4271, ENSG00000237662, MROH2B, TXNRD3, AC008738.1, WT1-AS, ENSG00000251038, CYP51A1-AS1, PPATP1, NWD1, NCOA1, QTRT2, RNU7-47P, RNU11, SLC4A4,
PHGDH, ENSG00000197815, ZIM2-AS1, SEPTIN7P9, ENSG00000229761, TDRP, LDLRAD4-AS3, TMCC1-DT, FBXO38, SCARNA18B, AC005789.1, ONECUT2, ZNF165, ENSG00000282413, ENSG00000257384, C12orf75, ENSG00000276685, PCGF3, NDUFS2, TPPP3, ENSG00000224669, LOC100419847, LINC03107, AC137579.2, MANF,
AC092675.1, HMGN1, ZNF442, FLVCR1-DT, TRMT112, AC013356.2, GPR158, CX3CL1, AC084781.1, TSC22D4, FGD6, RPL8P5, ENSG00000250424, RNU1-141P, GADD45A, AKNA, CITED2, ENSG00000279839, ZNF813, EIF4B, TNFRSF10B, ZNF780A, RNU6-1215P, SRRM4, RN7SL168P,
ENSG00000258474, AC093424.1, RN7SL127P, LOC107986178, KLHL3, POLR1HASP, LINC02845, EIF2AP3, ENSG00000279513, ENSG00000278498, LINC01350, CCDC148, ENSG00000279136, CIB4, EFHD1, PPIAP26, TM7SF3, ENSG00000205716, NOA1, MRPS31P5, OR52K2, ENSG00000267299, ENSG00000235035, RNVU1-14, LINC01363,
BSX, CBLN2, VLDLR-AS1, NR2C1, TNFRSF14, RAP2A, AC080075.1, ENSG00000178882, FKRP, ENSG00000259725, TIMM13, ENSG00000278914, KRTAP5-14P, PICALM, ENSG00000224059, TMX4, GNA14, PPAN-P2RY11, TRPC6P1, ZNF660, TRIM32, CIMAP1B, YWHAH-AS1, ENSG00000229766, AL133396.2,
ENSG00000264340, CUTA, ENSG00000273407, CNOT12, IFRD1, NCEH1, AL049536.1, TRAV21, TMEM52, EPM2A-DT, CHRNB1, MIR3162, ENSG00000233833, SLC25A20, CHIT1, CHRM3-AS2, CISTR, AQP5, AC004870.4, FREM1, MSL3, LINC00462, CPSF6, RARS1, FMNL1-AS1,
NUDT17, MSTO1, C2CD4C, FDPSP4, RPL5P12, SEMA3G, AC018653.3, ENSG00000278045, LINC00911, HES6, C1QTNF9B, ARLN, RXFP1, TOR1AIP2, LINC00972, SLC25A36, ENSG00000250343, PRICKLE2-DT, PTCD2, ENSG00000186301, ENSG00000213184, ENSG00000270497, YEATS2, MIR889, SYNDIG1,
RPS20P30, ENSG00000236562, NELL2, ENSG00000269755, SNORD20, GREM2, AC113189.3, CRYBA1, ENSG00000265469, OSR2, RABGGTB, AC098828.2, IGHJ6, ENSG00000225506, H2BC16P, DNAJB6P7, ADAP2, POLR2G, UBE2F, ENSG00000267594, DIP2C-AS1, AL096869.3, AC040914.1, GCNT2P1, AC093283.1,
ENSG00000280432, ENSG00000233825, LOC124901509, RHOBTB2-AS1, KRTAP9-1, MSRB2, ENSG00000260451, ENSG00000251106, TCF15, ZNFX1, PTPRJ, CACNA1I, FSAF1, ENSG00000231743, TEK, RNU2-51P, ENSG00000255763, APOM, ORC5, MUC19, AF186192.3, COPS9, TMEM108, RNA5SP148, AC023137.1,
MPHOSPH10P1, ENSG00000250159, AL136982.2, ENSG00000232162, AL109811.2, SYTL2, C11orf98P3, RNU6-912P, SNORD114-3, PIGN, ZNF549, AC126773.6, ALCAM, AL354813.1, ENSG00000223612, MIR3909, ANXA2, STK32C, AL031600.3, ZC3H13, ZNF696, CLDN25, RNU6-215P, IFNGR2, MIR3120,
TRIM43CP, AC090970.1, POGK, CDK7, ENSG00000270775, AC105105.3, ENSG00000255207, ECHDC2, ENSG00000267319, CEP78, DPYSL2, AP005229.2, ENSG00000280284, DAZL, ZNF639, ENSG00000259003, SLC60A1, PIGL, SYT9-AS1, SNORD63, ENSG00000249600, SMG7, SP8, ENSG00000273062, LPAR5,
ENSG00000203363, ENSG00000234478, ENSG00000254621, ENSG00000218363, WIPF3, MRI1, RNU6-379P, DUSP22, ENSG00000255422, RNF11, H2BC10, MIR3651, PCMTD2, UBL5, AC004830.2, ENSG00000268518, ENSG00000254496, AL139317.1, WLS, SLC9A7, LOC105373223, ISOC2, LINC02199, AC012676.1, ST3GAL3,
KANK1, ENSG00000231856, PFN3, KMT5A, MROH6, RPS29P24, SNORD121A, ENSG00000278217, EPHB4, ENSG00000254045, ENSG00000215177, LINC02074, KCNJ3, MIR4309, AC108693.2, SERINC5, ZNF700, CNNM4, TRIM69, SAMD15, ENSG00000258957, WDR47, RSRC1, NTF4, TAX1BP1,
WWC1, RNU7-42P, ENSG00000125514, RNA5SP179, SIPA1L1, ADAT2, H2BC6, ENSG00000255054, TRAPPC6B, LINC02321, ENSG00000256159, RN7SL424P, CCT2, TIRAP, PCSK2, ENSG00000239210, AL662844.4, SPECC1, ZSWIM1, AK3, MIR3161, SNRPD2, SNORA3B, ENSG00000172971, PINLYP,
ZFP14, PDZPH1P, AC039056.1, RNU7-43P, PCDHGA3, FSD1, ENSG00000272086, ENSG00000269800, BCO1, MYRF-AS1, KRTAP20-2, RN7SL55P, REC8, AP001363.2, ENSG00000225795, ACER2, MON2, MIR6719, RN7SL51P, IGLV11-55, ZNF680, ASZ1, ABCD1, MLLT11, TAS2R12P,
MARVELD2, SCUBE3, MED28P2, ENSG00000236617, H2AC12, PRAME-AS, MS4A3, UBB, KAT7, ENSG00000276805, ENSG00000188365, ENSG00000258732, OAS1, MARK2, DERA, LOC105372040, COX7B, NCBP1, BRI3BP, ENSG00000241353, CNTN3, AC009107.1, ENSG00000234397, EPB41L1, VEPH1,
KIF5B, ENSG00000251309, WDR83OS, AF131216.4, SIGLEC17P, RN7SKP248, NIT1, ENSG00000251504, ENSG00000239912, STRADA, ENSG00000251685, AC090922.1, MT-TI, MC3R, AC006115.1, ENSG00000235489, ENSG00000248159, LINC02524, COL16A1, AP003128.1, GNAI3, CHMP1A, RELB, SKAP1, LINC01149,
ENSG00000233933, MIR2052HG, PRDM12, AL359643.2, CASP14, MIR4458HG, MAP3K13, MIR3119-2, RAB9BP1, TENT5A, MIR3936HG, TOMM22, AP003555.2, RNU1-109P, HAND1, AF096876.1, RPS12P29, SNORD111, ENSG00000275129, INS, CPTP, MIR6870, AL162595.2, ENSG00000282206, AC008494.3,
NT5DC3, AL137127.1, AL354811.1, FBXL20, AC009803.2, TTF2, NFYB, ETV5, ENSG00000229127, CLDN9, ZNF541, RPL17P21, ENSG00000258689, REEP5, ENSG00000260944, AC010185.1, COX6A2, MPP4, DHX32, HSPD1P12, CEROX1, ORM2, AL031428.1, PDIA5, LINC01915,
RNY3P9, SNORD88C, RPL23AP43, LOC101927089, NLGN4X, CTDSPL2, ENSG00000224836, MBLAC1, MRPS9-AS1, ENSG00000235072, EIF2B3, DTNA-AS1, ENSG00000255401, OR4B1, AL121906.2, AL592309.2, PIGW, AL139241.1, EPM2A, MIR3130-1, NDUFV2, FAM81B, PPM1E, ENSG00000267194, RASSF9,
LINC01910, AC090220.1, MBOAT4, PRLH, COL9A3, ENSG00000257179, GH2, ZNF592, TRAPPC2B, ENSG00000260905, PNKD, CXCR4, GRHL2, SCYL1, TRIDDENT, LINC01168, CEP131, FBXO34, SNORD94, IGHJ3P, ENSG00000218048, PNPLA7, PEX5, MIR8059, RPS16,
MISO1, LINC01745, DENND10, MIR3135B, PARP4, LOC124907978, ENSG00000279075, AL161669.1, RN7SL635P, OR9A2, MYL4, LOC100422189, CHD9NB, SMAD1, ENSG00000256984, MSLNL, CD244, AC109464.1, KIAA2013P1, RPL24P8, AC025430.1, CBX3P2, AC008667.3, ENSG00000243694, ZNF333,
HOGA1, LHFPL7, NUP54, OGA, FBL, AC024075.1, ENSG00000279098, RPP25L, PCDHGA2, DHRS4L2, SBNO1, CFAP276, TRAV13-2, AC083900.1, POLR1B, P2RX3, RBM46, OR13C8, ZNF281, RN7SKP172, TLK2, RN7SKP2, ATP2A3, PCDHA7, RN7SKP210,
LINC02159, OR5AW1P, LOC642474, MPPED2, Z98749.1, ENSG00000227110, CALCR, STARD6, ENSG00000227515, ENSG00000279444, FAM194C, SLC7A7, ENSG00000257545, AC009118.3, ENSG00000237490, FZD5, CRB2, AL512303.1, RNU6-1160P, XPO1, NUDT19, LRRTM2, LINC01337, ENSG00000266844, TEX12,
ENSG00000204196, TCF7L1-IT1, ENSG00000224110, ENSG00000283518, GALNT12, ENSG00000264070, AC090679.2, TFPI2, SPTB, ENSG00000205622, AC145285.3, LOC124905176, ENSG00000260000, USHBP1, RNU6ATAC42P, ENSG00000280211, ENSG00000274321, SLC35A1, LOC124904048, ASPDH, ENSG00000258256, GRB7, AL133343.1, LINC01474, AL359081.1,
PIGO, LINC01978, ENSG00000282501, YIPF6, LRP2BP-AS1, ZBTB20-AS5, P2RY8, KLF11, ENSG00000106540, LRRC51, AC116667.1, ENSG00000278236, MIR31HG, AC092535.4, DAPP1, ZNF142, GSPT2, LINC03002, STYXL1, TRAV2, LHX3, AC073050.1, ENSG00000280223, TOMM22P2, SLC25A11,
TGM5, ADAM32, AL356310.1, ACVR1B, AC090527.3, FAM242A, SNORD25, ADIPOR1, HMGB1P36, TMEM255B, ENSG00000278883, ENSG00000237555, NTMT2, MRPS21P7, RN7SL405P, CANT1, UQCRHL, FOXD3-AS1, ENSG00000279660, TBC1D8B, PKIG, AC009159.1, HSPH1, ENSG00000204529, RRP8,
TCF19, ENSG00000266771, SNORD69, LINC02587, LINC01962, UBL7, PROZ, KIF22, ENSG00000226425, ENSG00000257818, GATB, ENSG00000234087, DNAJC2, UBA3, ELL2P3, TGIF1, NBPF12, ENSG00000259341, KIF3C, SLC19A2, BX284668.6, DALRD3, ZDHHC7, RPS17P15, AC145423.3,
SLC24A4, CST2, LINC01523, PRAMENP, ENSG00000230952, CASC3, TRMT10B, POM121L2, AC084346.1, AC105020.6, ENSG00000255371, MAPK7, RPL35AP37, A2M-AS1, PSMC1P4, NANP, RNU6-1281P, MIR4661, ENSG00000282890, AC130324.3, POLR2LP1, CTBP1, AC074011.1, AC074327.1, SLC4A1AP,
AC105390.1, ENSG00000242307, TRPV5, MGAT4D, MITF, CXXC4, ENSG00000235079, DLGAP1-AS4, AC073869.3, TUBA4A, SLC45A3, HAUS5-DT, BEND5, SCAND3-AS1, RN7SL800P, AC087623.2, PHKG1P1, OR51B5, U8, LOC100506235, PRRX1, B3GAT3, TEX13D, CTF2P, AL358072.1,
ENSG00000223716, ENSG00000255125, PLXNB2, AC008703.1, ENSG00000251461, ENSG00000259340, KCNK13, RASA1, LOC124904362, SPACA5, ZNF667, EBF4, ENSG00000257852, RPL39P28, LARP4, FAM193A, PDE5A, PPFIBP2, CDK12, AC096745.2, ARHGEF4, LINC02118, ENSG00000224723, AC016405.1, PROSER1,
TRAJ42, RGS13, LINC03084, AC092484.1, PLG, ENSG00000249249, MIR4437, PGRMC1, AC026458.2, ENSG00000201533, CHRM3-AS1, OOSP2, ENSG00000267559, ANKIB1, RNU2-32P, FAM186A, ENSG00000280379, ENSG00000251209, BMI1, RNU6-908P, AC016745.2, IGFN1, CDCA7, GUCY1B2, ADCY9,
ATP5PFP4, RNU6-92P, GLRX2, LOC105372244, KIF13A, ANKRD22, UBE2WP1, KXD1, RN7SL471P, UBL5P4, ENSG00000279994, METTL4, RELA, CLPTM1LP1, PLPP3, ZNF224, GLO1, ENSG00000267149, IRF2BPL, AC108142.1, ENSG00000268282, RNU6-347P, RPL6P17, AL353780.1, HSP90AB7P,
OTUD5, ENSG00000226987, TXNL4A, ENSG00000213376, ENSG00000227371, PABPN1L, ENTREP3, ENSG00000259080, DGLUCY, IKBKB, ELAC2, LINC01014, KBTBD11, ENSG00000223843, RNA5SP324, MBD1, ENSG00000264443, VPS41, ENSG00000111850, MGST2, AKR1A1, TOR3A, ENSG00000258993, RNU7-59P, SYCP2L,
NPAS4, RN7SKP68, LINC01266, ENSG00000280422, AC015912.1, MRPL17, ENSG00000181705, RN7SL708P, SPATA31D2P, TIMP4, MEIS1-AS2, AC012574.1, IRX3, GABARAP, ENSG00000270889, AC009570.1, RNU12, LOC105374655, IFT70A, ST6GALNAC5, LOC400622, PARG, AC093157.2, SLC41A2, TSPAN9-IT1,
LINC02535, ENSG00000225978, BPI, RNU7-60P, ATAD2, ENSG00000230118, RN7SL228P, RNU6-842P, AC024361.3, NPC2, ENSG00000250962, ENSG00000279310, FP325332.1, AC105339.3, GJA4, CFAP418-AS1, TPTEP1, ENSG00000243494, CDH10, H1-1, GABBR2, AC100801.1, TBX20, PLAAT1, LINC01970,
SUMO2P13, SNAI3-AS1, ENSG00000283511, ENSG00000259227, ENSG00000216723, RN7SL472P, SCGB1A1, RN7SL32P, LOC101927687, GAS1, HAPSTR2, ENSG00000260641, GATA5, SLEAR, AC099314.1, PTPRD, MTCP1, TRMT5, MBOAT1, C5orf46, ENSG00000217041, RPL23AP7, ENSG00000229052, FO680682.1, LRRC1-DT,
DMBX1, AL049780.2, AC007001.1, ENSG00000260031, MIR328, LRRN4, RNU6-1103P, ENSG00000236540, LOC441179, CDRT4, CSGALNACT1, ATL2, ENSG00000260848, ENSG00000280159, THOC7-AS1, SDAD1-AS1, ZNF431, PGAM1, MIR6814, AC124283.1, CLCN7, XKR6, GNAT2, INO80E, MMADHC-DT,
ENSG00000267180, RPLP1P13, AC024451.4, RPSAP64, RPL18AP1, LINC01707, RTL5, PSMA6, ENSG00000188707, CCDC6, AC022819.1, STUB1, FGF21, H1-10, RNU6-106P, SLC39A12-AS1, MIR324, CPNE9, PRUNE1, ENSG00000174325, GTF3C6, EDEM1, AC100827.4, MIR4731, LIMD1,
SNHG29, AL049794.2, SPMAP2L, SNORD114-28, FBRS, VPS8, RPL32P25, AL023284.4, WNT16, ZNF112, KANTR, MUC3A, ENSG00000264444, SARM1, ENSG00000233915, WWOX-AS2, AC008507.2, ENSG00000229598, DCTN6-DT, AL442128.2, MIR4797, AC079313.2, ENSG00000215165, AC015813.4, HCCS,
FN1, LACC1, BRICD5, PGP, L34079.3, ENSG00000263126, RNF128, ENSG00000115239, COQ4, PTPN1, ENSG00000229390, ABHD11, LINC03011, DAPK2-AS1, LOC729141, WDR5B-DT, MEIS1, OLIG1, AC008434.1, MYO7A, ENSG00000213228, DBNDD1, ZNF814, DUOXA1, VTI1A,
RNU6-197P, ASCL5, PAFAH2, ENSG00000239351, ENSG00000271644, RIOK2, GCNT2, RN7SL108P, UTP18, RAB35-AS1, PAK1IP1, LOC124901051, ENSG00000253560, TMEM213, METTL25, PPP1R14B, ENSG00000237938, RPL21P40, ENSG00000279365, C15orf61, LHX9, LOC124900447, ENSG00000234724, HTR5A, RNU6-1280P,
CAMK2D, NOP10, LAMP5-AS1, SGO2, CTNNAL1, PI3, BCAS4, LSMEM1, MIR5580, ZNF737, RPL23AP41, AC078880.1, ENSG00000224497, SSR1P1, ARRB2, PACRG, ENSG00000259923, AL157392.3, ENSG00000236953, FDPS, LOC124900361, UNC119B, ENSG00000232789, UTP3, UTY,
RPL23AP61, EDIL3-DT, RNU6-1009P, ENSG00000259655, AP003467.1, PRSS1, CFHR4, ENSG00000251360, LGALS1, ENSG00000237799, ENSG00000271370, UBE4B, AC004948.1, TPPP, CEACAM4, AC093010.2, MTND4P10, PLCD3, TOR2A, AC130415.1, MIR483, ENSG00000268995, AIG1, TSHZ3, IGHD4-4,
RNU6-449P, ENSG00000242770, STK33P1, ENSG00000230997, CNN2P6, TAGLN, CBLB, PTK6, TYW1B, VSIG10L, GPR33, ENSG00000226013, AL139099.1, CORT, AC078802.1, ZMYND12, CER1, FCRL1, MIR4525, ARPP19, LOC389199, SLC9A4, LINC02347, RPL37P9, AC106820.4,
NPFFR2, CCNJ, ENSG00000263709, LINC00706, ENSG00000231703, CSTB, AC020910.2, ENSG00000226825, PRNCR1, RPL3P4, LINC02381, ZFP30, KDSR, ENSG00000253893, BTNL8, LINC01817, NDUFA3P6, CCDC24, ENSG00000203498, PPFIBP1, ENSG00000251450, AL662884.1, NOMO1, ZC3HAV1L, RN7SL390P,
ENSG00000257342, PPAN, RELN, PRXL2A, NME8, ENSG00000219992, CAV1, JADE3, ENSG00000254014, TESK2, PIWIL3, AC138466.1, AL445123.1, AC091979.2, LOC100420096, GJA1, RNA5SP262, TPSP2, AGO4, AC009276.1, RAMP2-AS1, RPS28P2, RNU6-547P, ENSG00000278919, PPP2R1B,
FKBP4, ZNF557, AL358937.1, CERCAM, ENSG00000247049, CRB3P1, UBE2B, RNF223, ENSG00000263013, LINC02018, ENSG00000247324, ENSG00000273049, ENSG00000228755, DMAC2L, IFT46, ENSG00000262526, ENSG00000229816, DRAM2, CORO1B, LOC100421674, MSMO1, ENSG00000256804, MIA2-AS1, ITSN1, ENSG00000258952,
ENSG00000279970, PLCXD2, ENSG00000279434, MPZL2, ENSG00000278926, RNU6-369P, SEMG1, DORIP1, MSANTD2-AS1, LINC00469, NPY2R, DEFB124, ENSG00000226592, TGS1, CDC73, AC012640.1, KCNH7-AS1, NUTM2A-AS1, LINC00954, RPL23AP77, ENSG00000271664, SCRN1, AC022916.4, AL391001.1, ENSG00000228076,
NBPF14, ENSG00000225292, BLTP3B-DT, MTND6P25, AC103853.2, ENSG00000233454, AL121748.1, SANBR, LINC02815, ENSG00000213120, ENSG00000258815, KRT6C, AL589745.2, AL356289.1, ENSG00000227775, MIR4306, GAS8-AS1, SPATA17, C7orf78, CLK2, EEF1GP5, MIR4489, INSYN2A, RAET1K, ENSG00000249843,
GPC2, AC108067.1, OOEPP2, RNA5SP233, CCL19, PEAK1, RNU6-122P, AC105094.2, AC011120.1, ENSG00000231004, TEX30, ENSG00000264834, TRMT11, SH2B2, FMNL1, ENSG00000256222, AC106900.1, DYNLL2, DNAJC30, GASK1B-AS1, GPN3, AL596223.2, LGALS14, ENSG00000235009, AL451164.1,
ENSG00000259572, AC134312.3, CST8, RIDAP2, ANGEL2, PALLD, ENSG00000248840, TMEM208, GEMIN8, XPO6, PTPDC1, MT-CO1, GRM8-AS1, HFE, CRYGS, ANTXR1, PFN2, AC126768.2, OR13C2, GNAS, MIR1226, NBPF3, CCDC33, ENSG00000270612, IL37,
ENSG00000277764, SREK1IP1, SYNE3-AS1, ETFDH, CTNNA1-AS1, KLK8, OR2S1P, SIRPG-AS1, ST18, ENSG00000259532, POMC, AAMDC, RPL37P13, AC006296.2, RRP7BP, COMMD4, TRBV6-5, ENSG00000282912, RNU6-28P, CAMSAP2, ENSG00000266973, ENSG00000281446, ENSG00000259315, RNA5SP122, RGS22,
MEGF9, SYNJ2BP-COX16, ENSG00000253603, ENSG00000255507, FZD10, LOC110467523, AF015720.1, LRRC59, RN7SL300P, ENSG00000269026, ZBED6, RN7SL386P, ZPBP, PHKA2, MIR539, ORAI1, SRP72P1, SSPN-AS1, ENSG00000270986, ENSG00000250522, ENSG00000230729, ZFAT, ENSG00000264345, MIR8083, SLC5A10,
SLC25A40, MIR3678, KLF16, LIN7A, ENSG00000248231, ENSG00000258476, GATA3-AS1, MRPS30-DT, RNU6-157P, ENSG00000263307, ENSG00000279422, INMT-MINDY4, LFNG, RNA5SP491, AKR7L, ENSG00000270532, SNORA74, Z97192.3, NDUFA8, KCNK6, ENSG00000196295, AP000255.1, PRSS53, CYP4F12, ENSG00000241043,
RPL36AP37, ENSG00000227663, TNFRSF10B-AS1, GFOD2, ENSG00000271874, RAB28, LCE6A, STRAP, ENSG00000253228, FAN1, ENSG00000279905, RABGAP1L-DT, ENSG00000228135, TMEM131, ZDHHC11B, ENSG00000213383, AL358472.3, MIR1279, ENSG00000230450, ZFP90, ENSG00000229652, ENSG00000234509, LINC01664, CHRM4, RPL21P93,
LOC124900326, PDGFD, CHAC1, ZNF286A, ARCN1, NLRX1, MIR191, ENSG00000260475, GADD45G, MTMR6, ENSG00000224307, TPPP2, SMN2, LOC105370047, ATP5MGP3, MAJIN, LOC105374088, ENSG00000255339, RPSAP27, MIR4477A, ATP5MK, ARHGAP8, AC097639.1, KIF27, RNU6ATAC33P,
ENSG00000254984, STXBP3, ENSG00000254887, FAF2P1, EDF1, NRBF2, ZNF511, MIR4646, ENSG00000176654, CLDN2, ENSG00000279404, TMEM212, RN7SL648P, AC087477.5, IFNAR1, AC093503.1, SSBP3P6, STOML2, N4BP2, CNNM1, TPP1, IGFBP4, MIR521-1, TCTA, ENSG00000258711,
FLVCR2-AS1, SLC6A4, AC011491.2, AC012557.1, PLCH2, ENSG00000281873, GGCT, MARK4, ENSG00000250900, AC112907.3, LINC01998, ENSG00000282718, LINC02408, LCNL1, ZNF385C, TM4SF1, ENSG00000223799, ANKRD30BL, RPL10P2, ENSG00000211683, RPL27P9, ZNF784, ENSG00000242001, RPS4XP16, LINC00554,
ENSG00000255838, ENSG00000226032, FRG1-DT, SNORA15, ENSG00000196951, ZNF25, AL163953.1, OR51Q1, RN7SL70P, AC025822.2, SNORD113-5, AC068790.4, ENSG00000226396, NARS2-AS1, ENSG00000280212, INO80D, NECAB1, AL442067.1, ENSG00000229204, SIRT4, A1BG-AS1, AC073896.3, TRPC6P5, GSTM5, CCNE1,
SEMA3F, ENSG00000242552, LOC101929698, ENSG00000178457, AL353615.1, KCNIP1, EMG1-1, SCO1, ENSG00000258285, RANBP3L, GRTP1-AS1, PLBD1, FOXP2, PNPLA3, CYBB, PFKFB2, CEP135, CENPU, IFT122, RNA5SP195, ENSG00000229107, KDM2B, TDRKH-AS1, SERTAD2, ENSG00000215369,
ENSG00000239392, ANP32A, GPC3, CYP46A1, AC073486.1, ENSG00000238223, SNORA73A, MIR1237, RNU6-252P, AC073878.2, AP000721.2, STAB1, AL355112.1, PRXL2AP1, ENSG00000235491, OTOR, NPAS2, STMN1, ZFYVE19, ENSG00000276822, PDCD4, ENSG00000280362, BRD8, MIR4705, ATP5IF1,
IRX6, MME, PRR5L, AC005021.1, LRIT1, RNU6-808P, MIR4490, NFIX, SIGLEC8, H4C6, SMURF1, AL162426.1, AC120053.1, ALOX12P2, MIX23, ENSG00000267433, WDR76, DGCR6L, SPR, RNA5SP156, ENSG00000256906, ENSG00000253100, IGHV3-19, MYT1L, ADIRF,
TRBV12-4, ENSG00000229093, AC068831.6, TEX41, PWWP2A, SNORA70C, ZBED11, SERPINE3, MAGI2, ANKRD52, GATM, ENSG00000272524, TMEM179B, MLLT1, MCCD1P1, C2CD2L, AL353708.1, C12orf42, L3MBTL3, DLEU1-AS1, DHX15, CNTN5, AC068790.3, ENSG00000269737, FGF10,
ENSG00000275161, AC019103.1, PLXNA1, HCFC1R1, ENSG00000280264, RNU6-307P, LINC00477, ENSG00000275756, ENSG00000250250, FGF10-AS1, RNY4, TGM2, TRAF7, MIR100HG, TRDD3, AQP4, SDHAP1, ENSG00000226970, LOC105377672, AC073288.1, ENSG00000263435, ELK1P1, ENSG00000242444, AC010551.2, LINC02014,
AC245041.2, LINC01508, CGNL1, AL352984.1, GFM2, LINC02357, ENSG00000272297, ZNF805, AGA-DT, PRAC2, MIR4308, DRICH1, CLXN, ABO, OR7E29P, ITGB2, CHURC1-FNTB, ENSG00000237775, DHRS1, RN7SL677P, RN7SKP273, SOSTDC1, LOC105377203, MXD3, AC026620.1,
CDH9, MTND5P31, ZDHHC21, PYROXD2, TSPAN8, MYOF, ENSG00000266036, VCPIP1, ANKRD36, MRPS5P4, FEZ2, OTUD6B-AS1, ADAMTS9-AS1, OR5BQ1P, RNY3P16, ZNF579, RPL10P6, AJ239318.1, ENSG00000246095, NMD3, CCDC63, PTGDR2, MIR4755, EXOSC10, RNY1P10,
SMC5, ALG9, SLITRK1, IFT140, AHCYL1, ZNF615, MMS19, ENSG00000266445, HOXD8, ATAT1, HPR, CAPS, AF067845.4, SUCLA2-AS1, PANK3, LINC00251, AC108449.1, ETS2, KRT8P18, AC018521.6, NASP, KANK3, RNU6-1105P, ENSG00000255293, MAML2,
IFT43, PLD1, ELOVL7, PRR4, RAD1, RNU6-444P, SPARCL1, HDHD5, AC002386.1, ZNF263, SLC12A5, ENSG00000254185, TCP1, RNU6-574P, ZDHHC20, GARRE1, CPLX1, LILRP2, CFAP52, MIR1246, TOMM7, PNMA8B, LINC00539, BCL9, SOX5,
A2M, RNU4-50P, MDH1, AMPH, RPL9P15, LOC124903418, MIR329-2, AC020891.3, DHCR7, BMPR2, LINC01872, ENSG00000264545, ENSG00000280014, FLAD1, ENSG00000184068, DNAJA4-DT, ENSG00000229582, ENSG00000279601, EGFLAM-AS4, AC027682.6, LDHA, CYP3A43, SEC63P1, THRSP, ENSG00000279629,
ENSG00000253290, FAM181A, ENSG00000255992, DEPDC1B, TMEM170A, ENSG00000274680, PCBP3, ENSG00000270427, AC093734.1, ENSG00000233021, UBE2K, LINC00917, MIR4435-2HG, PRICKLE2-AS3, ADAMTS10, DUX4L18, PTER, JTB, CALCA, AL592211.1, KCNJ9, ZNF506, ENSG00000277994, PAM16, RNFT2,
IGF2R, PHAF1, RPL10P8, HELT, ENSG00000260281, AC069437.1, AC073957.2, LARS2, AC093732.2, BLTP1, GRM8, TENT5B, AC096666.1, EPIST, RPL19P1, ENSG00000232959, ENSG00000261410, MYB, CDK1, ENSG00000231622, SH3YL1, PAK3, RNF121, LOC100287148, RPUSD2,
THUMPD2, TPI1, SNORD18A, MTMR9, AL731571.1, MIR140, TRIM67-AS1, TPT1, LOC124904380, RNU6-861P, ENSG00000239828, AC127024.4, TMEM14A, ASB2, AC090607.5, TMEM231, LOC101927377, IQSEC3, KPNB1, CTSV, RAB39A, KRTAP10-12, ENSG00000252238, ELAPOR2, MIR6803,
AC096588.1, UBE2V1P5, EBF1, ENSG00000273724, ENSG00000266865, MIR3150A, AC022336.2, ENSG00000271727, ENSG00000278725, TEAD2, SNORC, RN7SL156P, COXFA4, SRD5A2, CACFD1, ZBTB16, WDR86, DGKG, ENSG00000239523, BX072579.2, BATF, LMO1, RNF214, SLC13A4, ENSG00000220377,
RN7SL320P, NLRC3, AC090559.2, TRIP4, ERLEC1, ENSG00000242017, LINC02124, RPL7AP65, TRAJ38, AC008641.1, TFCP2L1, SNORD96A, LINC02674, MIR22HG, ENSG00000267199, CHRNB2, SSPOP, C3orf86P, RASSF3-AS1, KRT73-AS1, ENSG00000225947, UBXN6, MIDEAS, HPS3, MS4A8,
STBD1, ENSG00000249572, ENSG00000262801, ENSG00000259397, LYG1, EMC7, AC004828.1, DUSP9, CYSRT1, FANCG, TRPC1, ENSG00000236312, ZNF671, AC124066.1, SUSD4, ENSG00000254569, CROCCP2, CIZ1, ZNF420, GSTM3P1, ENSG00000227073, ENSG00000231466, MTMR7, HSPD1, LINC00330,
MIR3913-2, TAL2, PLS1P1, MIR5089, PHKG1, RNA5SP378, LINC03234, AC073842.1, NKIRAS2, MIR4749, LINC00354, AC008764.6, ENSG00000241621, BLACE, ZER1, FAM124B, PPP1R14A, ATXN10, AC067960.1, TTLL3, AL031593.1, JPX, RNA5SP33, TRGV9, TMEM42,
LINC01179, ENSG00000229853, KCNN4, ALDH1L2, MROH1, EMILIN3, AL158834.2, AC018645.3, EDEM3, UNC93B6, NADK2-AS1, GALNT11, FRG2C, ZNF382, CTCFL, LOC105370802, AC027279.2, TLE6, PTGES2, CPNE8, ARPP21, WFDC13, LINC02142, TNK1, ENSG00000267532,
RPS2P1, CCZ1P1, SPATA21, LOC107984098, TBC1D15, SCEL, AL731575.1, LINC00628, AC013553.3, SNORA21, TREH, OAZ1, MYH9-DT, H1-6, FBXO21, PLPP5, RNU4-21P, MIR124-2, TOR1AIP1, ARSL, ENSG00000255730, TRMT1, POLRMT, AC253536.6, RN7SL470P,
KMT5C, ZNF350-AS1, MACC1, ENSG00000255104, ENSG00000281608, LOC124900562, CNR1, PIAS2, MMACHCP1, ENSG00000236394, ODAPH, CRTC3, LOC124902573, STXBP2, RNU6-975P, MIMS1, RNU6-1019P, DCTN4, HSP90AB2P, BPTF, RPS9P3, TONSL, RAB7B, RNA5SP448, CHRDL2,
AC093585.1, ACTR10, AL139142.1, RPL23AP11, ENSG00000259161, ANAPC5, DIP2C-AS2, DNAJC27, DNAAF10, ENSG00000139323, YME1L1, SLITRK3, ENSG00000166984, SCPEP1, ENSG00000260669, C9orf40, ENSG00000228585, TNFRSF9, AC012181.1, MIR495, LOC102724929, AP2S1, PRDM8, LRRTM4, ENSG00000250030,
ENSG00000263199, ERN1, MOSPD1, AL137244.1, COX7A2L, DCPS, NEUROG2-AS1, E4F1, ARHGEF26-AS1, CCM2L, DCAF12, ONECUT1, ENSG00000219682, ENSG00000236677, UACA, ENSG00000229256, ENSG00000279002, ENSG00000230593, RNU6-231P, ENSG00000224944, ENSG00000258399, ENSG00000280148, LOC124900922, LOC124900226, MIR4258,
AC064853.1, SPIN2B, GCDH, RNU6-430P, ENSG00000237331, TIMM23B, HELLS, PPM1B, CAT, MIR664A, RFFL, AC104365.3, AC023983.2, CACNA1E, ENSG00000228430, TRBJ2-1, ENSG00000215409, DSCR4, ATF4, IBTK, PPP1R2B, CEACAMP7, RNASE11-AS1, ENSG00000240634, EN1

Factor: FOXA2 (forkhead box A2)
